# basal plasma membrane

Organism: Arabidopsis thaliana
Source: Gene Ontology annotations
Aspect: cellular component
Evidence codes: IDA direct assay

The region of the plasma membrane located at the basal end of the cell. Often used in reference to animal polarized epithelial membranes, where the basal membrane is the part attached to the extracellular matrix, or in plant cells, where the basal membrane is defined with respect to the zygotic axis.

Genes annotated directly (5):
- D6PK (D6 protein kinase): located in, IDA PMID:19168677; IDA PMID:27251533; IDA PMID:33705718
- AT5G10150 (UPSTREAM OF FLC protein (DUF966)): located in, IDA PMID:30737509
- EIR1 (Auxin efflux carrier family protein): located in, IDA PMID:33705718; IDA PMID:9843496
- AT2G28150 (UPSTREAM OF FLC protein (DUF966)): located in, IDA PMID:30737509
- PIN1 (Auxin efflux carrier family protein): located in, IDA PMID:11959844

Identifier: GO:0009925
Parent terms: is a plasma membrane region; part of basal part of cell
